Chronic mast cell leukemia
Homo sapiens, Orphanet rare diseases and associated genes

A rare form of mast cell leukemia characterized by the presence of at least 20% mast cells in bone marrow aspirate smears but often mature mast cell morphology, low proliferation rate, and absence of organ damage and C findings (cytopenias, hepatomegaly, ascites, portal hypertension, splenomegaly, skeletal lesions, malabsorption). The disease course is less aggressive than in the acute form, although patients may later progress.

Identifier: ORPHA:566396
Parent terms: is a Mast cell leukemia

Associated genes (1):
- KIT (KIT proto-oncogene, receptor tyrosine kinase): disease-causing germline mutation(s), PMID:25729733 PMID:22324351
